resistance to enfumafungin
Schizosaccharomyces pombe, PomBase single-locus phenotype annotations

An increased chemical resistance phenotype observed in the vegetative growth phase of the life cycle in which cells grow in the presence of a higher concentration of enfumafungin than normal.

Identifier: FYPO:0005150
Synonyms: resistance to enfumafungin during vegetative growth; resistant to enfumafungin
Parent terms: is a increased resistance to chemical during vegetative growth

Genes whose perturbation gives this phenotype (1):
- bgs4 (cell wall and secondary septum 1,6 branched 1,3-beta-glucan synthase catalytic subunit Bgs4): pbr1-6 (amino_acid_mutation, Not assayed or wild type, cell growth assay) PMID:21115488; pbr1-8 (amino_acid_mutation, Not assayed or wild type, cell growth assay) PMID:21115488; bgs4-W760S,A914V (amino_acid_mutation, Not assayed or wild type, cell growth assay) PMID:21115488
